# Akap11

Organism: Mus musculus
Source: miEAA, miRTarBase mature

microRNAs (5):
- mmu-miR-292a-5p
- mmu-miR-466h-3p
- mmu-miR-290a-5p
- mmu-miR-3093-3p
- mmu-miR-706
